response to dithiothreitol (GO:0072720)
Homo sapiens, miEAA, GO Annotations indirect mature

microRNAs (67):
hsa-let-7a-2-3p hsa-let-7g-3p hsa-miR-106a-3p hsa-miR-106b-5p hsa-miR-122-5p hsa-miR-124-3p hsa-miR-1255a hsa-miR-1255b-5p hsa-miR-1273h-5p hsa-miR-128-3p hsa-miR-142-3p hsa-miR-143-3p hsa-miR-143-5p hsa-miR-185-5p hsa-miR-1910-3p hsa-miR-2114-3p hsa-miR-215-3p hsa-miR-216a-3p hsa-miR-2467-3p hsa-miR-30b-3p hsa-miR-3135b hsa-miR-3177-5p hsa-miR-3192-5p hsa-miR-3197 hsa-miR-3614-5p
hsa-miR-3652 hsa-miR-3664-5p hsa-miR-3681-3p hsa-miR-3689a-3p hsa-miR-3689b-3p hsa-miR-3689c hsa-miR-377-5p hsa-miR-4257 hsa-miR-4280 hsa-miR-4306 hsa-miR-4430 hsa-miR-4639-3p hsa-miR-4642 hsa-miR-4684-3p hsa-miR-4719 hsa-miR-4756-3p hsa-miR-4770 hsa-miR-4797-5p hsa-miR-500b-3p hsa-miR-504-3p hsa-miR-511-5p hsa-miR-548an hsa-miR-5582-5p hsa-miR-562 hsa-miR-5693
hsa-miR-5698 hsa-miR-6086 hsa-miR-6088 hsa-miR-6499-3p hsa-miR-6500-3p hsa-miR-6511a-5p hsa-miR-6736-3p hsa-miR-6765-5p hsa-miR-6773-3p hsa-miR-6779-5p hsa-miR-6780a-5p hsa-miR-6787-3p hsa-miR-6794-3p hsa-miR-6823-3p hsa-miR-6830-3p hsa-miR-6879-3p hsa-miR-7851-3p
